ZBTB33 (zinc finger and BTB domain containing 33)
Homo sapiens, ChEA3 tissue library, innate immunity

Content: genes co-expressed with the factor in samples of this tissue

Co-expressed genes (300):
ATP11B ITCH NIN MTPN SEL1L3 CD2AP HEATR5B TRUB1 UHMK1 ZNF852 PDS5A CASP8AP2 SLC15A4 DCK SKIC3 FCHSD2 TDRD1 LNPEP TMED8 BTAF1 FRYL ARFGEF1 ZHX1 SACM1L SLC9C2
IKZF1 PTBP3 UGCG APPL1 OTULIN SCAF11 USP24 CLCN5 ARFGEF2 L3MBTL3 CEP120 CRYBG3 WAPL LPGAT1 RBL1 C12orf75 GPATCH11 IREB2 TASOR VPS13A PPP4R3B SLC7A6 UBR2 ABCB10 ACAP2
CEP192 TRAPPC8 MTREX STT3B SP3 MTDH ZNF175 CEP350 XPO1 POGK SUZ12 MED23 RPS24P17 CNOT1 CCDC186 PIK3CG DHTKD1 INPP4A IRF8 BSPRY MAN2A1 PIGCP1 PIGN SRBD1 NUFIP2
KDM5A TARBP1 EPB41 DCLRE1A KCNK1 LRBA TOPBP1 RGS7 LAMP5 SMARCAD1 CAND1 AQR ZNF705EP MON2 TCF4 VPS50 CNOT6L RANBP6 WDR64 POLK OFD1 SLC12A3 SF3B1 ZNF736 MTMR12
PBRM1 ATE1 ATAD2B ICE2 SENP6 ANAPC1 SEC31A PLAC8 UBXN4 LIMD1 SMC6 MTMR1 IL18R1 SFMBT2 C5orf34 BIRC6 API5 RP3-468K18.6 UFL1 RAP1GDS1 ATOSA MDN1 AL109923.1 TACC1 NUP160
FAM81A IDH3A AFF1 VIRMA ANKRD13A IDE ZDHHC17 EEF1A1 CPSF2 PRP4K ZFP91 NUP153 TOMM70 NRDC EIF2AK4 WRN USP45 SSR1 KCTD20 PEX1 MTR XRCC5 GMCL1 GRAMD1B VPS13C
CTD-2561J22.2 NUP205 ABHD15 DNAJC13 NNT RAB3GAP2 TXNDC5 PRPF40A HEATR1 PHC3 USP1 JCHAIN SETX TRAM1 MAN1A1 CLEC4C TM9SF2 CERS6 INTS8 PPIP5K2 STRN ICE1 PHEX GTF2I THAP12
LBR RP11-356M20.1 BTBD1 PIBF1 XRN2 RBL2 USP25 FAABTP MPHOSPH9 SOS2 EPRS1 SLC30A6 ROCK1 ATP11C GABPA MRPS31P4 MIS18BP1 CHD9 TTC21B AHCTF1 DNM1L CCDC88A VPS54 UGGT1 BRI3BP
SHOC2 TRRAP HIPK1 TRBV1 UTRN ADD3 RAB11FIP1 MAPK1 TRIM44 ADAT1 ZZZ3 RAPGEF6 PARP4 TASOR2 DOCK11 ASCC3 MED13L LMBRD2 UBE3C NSFP1 OTUD6B YME1L1 CTCF NSD1 HOXB4
HIGD1A SYCP2L DLG1 ARHGAP42 HMGN4 RPS6KA4 CEP128 HMHB1 XPO4 RBM27 MLLT10 RP11-463D19.2 REPIN1 EDEM3 FAM217A RNF169 COPB1 ELF1 MOB1A TMEM245 PAPOLA DDI2 GLT1D1 FYTTD1 TMED2
KLHL8 ERLN ATMIN MBLAC2 WDR41 C5orf22 NARS2 ZNF551 TMEM161B PIK3R4 CPNE3 BCLAF1 MAN1A2 UBA2 RANBP9 TRIP12 DDX18 ALMS1 SENP1 SLC25A46 FHIP1A SEPSECS VN1R83P ZGRF1 KLHL33
PRPF8 POLR2B ATR ZNF217 CFAP97 SPCS3 LTN1 CPT1A CARD11 ZNF518A DPP8 NCOA3 FAM20B PAN2 TMX3 RABGAP1L GSTCD FANCM MYOM1 BCL7A DCP2 TRAV22 STRBP ZNF680 TRAPPC11
